Organism: Homo sapiens
Source: LncTarD

Negatively regulated targets (1):
- URRCC: Clear cell renal cell carcinoma, interact with protein, cell proliferation(+);cell metastasis(+);cell invasion(+); PMID 30953521

Regulator (lncRNA or gene): FOXO3 (forkhead box O3)
